Organism: Bos taurus
Source: Gene Ontology annotations
Aspect: biological process
Evidence codes: IEA electronic annotation

Genes annotated directly: involved in, IEA (5):
- LAMA1 (laminin subunit alpha 1)
- MESD (mesoderm development LRP chaperone)
- LRP4 (LDL receptor related protein 4)
- MUSK (muscle associated receptor tyrosine kinase)
- DAG1 (dystroglycan 1)

GO term: positive regulation of skeletal muscle acetylcholine-gated channel clustering
Any process that activates or increases the frequency, rate or extent of skeletal muscle acetylcholine-gated channel clustering.
Identifier: GO:1904395
Synonyms: positive regulation of skeletal muscle AChR clustering; positive regulation of skeletal muscle nicotinic acetylcholine receptor clustering; up regulation of skeletal muscle acetylcholine-gated channel clustering; up regulation of skeletal muscle AChR clustering; up regulation of skeletal muscle nicotinic acetylcholine receptor clustering; up-regulation of skeletal muscle acetylcholine-gated channel clustering
Parent terms: is a positive regulation of receptor clustering; is a regulation of skeletal muscle acetylcholine-gated channel clustering
Regulates: positively regulates skeletal muscle acetylcholine-gated channel clustering
